Organism: Xenopus tropicalis
Source: Gene Ontology annotations
Aspect: biological process
Evidence codes: IBA biological aspect of ancestor; IEA electronic annotation

Genes annotated directly (2):
- parg (poly(ADP-ribose) glycohydrolase): involved in, IBA
- tgds (TDP-glucose 4,6-dehydratase): acts upstream of or within, IEA

Further genes annotated to more specific terms (25):
b4galnt2, cmah, extl2, fcsk, fpgt, fpgtl, fut8, gfpt1, gfpt2, gfus, gmds, gmppb, gne, gnpnat1, LOC116410499, mpi, pgm3, pmm1, pmm2, uap1, uap1l1, ugdh, ugdhl, ugp2, uxs1

GO term: nucleotide-sugar metabolic process
The cellular chemical reactions and pathways involving nucleotide-sugars, any nucleotide-carbohydrate in which the distal phosphoric residue of a nucleoside 5'-diphosphate is in glycosidic linkage with a monosaccharide or monosaccharide derivative.
Identifier: GO:0009225
Synonyms: nucleotide-sugar metabolism
Parent terms: is a nucleoside phosphate metabolic process; is a carbohydrate derivative metabolic process
Child terms with annotated genes: UDP-alpha-D-glucose metabolic process (1); UDP-N-acetylglucosamine metabolic process (8); nucleotide-sugar biosynthetic process (19); UDP-N-acetylgalactosamine metabolic process (2); GDP-mannose metabolic process (6); UDP-D-xylose metabolic process (1); GDP-L-fucose metabolic process (7); CMP-N-acetylneuraminate metabolic process (1); UDP-glucuronate metabolic process (2)
